Organism: Rattus norvegicus
Source: miEAA, GO Annotations indirect mature

microRNAs (1):
rno-miR-1-3p

microRNA set: gap junction channel activity involved in cell communication by electrical coupling (GO:1903763)
